GO term: 4-aminobutyrate:2-oxoglutarate transaminase activity
Species: Danio rerio
Database: Gene Ontology annotations
Description: Catalysis of the reaction: 2-oxoglutarate + 4-aminobutanoate = L-glutamate + succinate semialdehyde.
Identifier: GO:0034386
Parent terms: is a transaminase activity
Aspect: molecular function
Evidence codes: IEA electronic annotation

Genes annotated directly (1):
- abat (4-aminobutyrate aminotransferase): enables, IEA
